Set: BIOCARTA_PRC2_PATHWAY
Species: Homo sapiens
Database: MSigDB 2026.2.Hs, BioCarta pathways
Description: The PRC2 Complex Sets Long-term Gene Silencing Through Modification of Histone Tails

Members (14):
COMMD3-BMI1, HDAC1, RBBP4, CBX4, EED, PHC1, EZH2, RBBP7, SUZ12, EZH1, HDAC2, RING1, YY1, BMI1
